Organism: Mus musculus
Source: miEAA, miRWalk GO mature

microRNAs (3):
- mmu-miR-181a-5p
- mmu-miR-96-5p
- mmu-miR-9-5p

microRNA set: GO0015250 water channel activity
